PRKACG (protein kinase cAMP-activated catalytic subunit gamma)
Homo sapiens, KEA3, GTEx.coexp library

Content: genes co-expressed with the kinase across GTEx samples

Co-expressed genes (300):
ABHD1, ACR, ACRBP, ACRV1, ACTL10, ACTL7A, ACTL7B, ACTRT2, ACTRT3, ADAD1, ADAM18, ADAM2, ADAM29, ADAM30, ADAM32, AGBL5, AKAP3, ASB17, AURKC, AXDND1, BOD1L2, BOLL, BPIFA3, BRDT, BRWD1-AS2,
BTG4, C11orf65, C12orf42, C16orf82, C16orf90, C16orf95, C16orf96, C1orf167, C1orf56, C1orf94, C20orf141, C4orf17, C9orf43, CABYR, CAGE1, CALR3, CASC16, CATSPER4, CATSPERD, CATSPERG, CATSPERT, CATSPERZ, CBY2, CCDC116, CCDC136,
CCDC157, CCDC158, CCDC182, CCDC185, CCDC196, CCDC27, CCDC42, CCDC62, CCDC63, CCDC83, CCDC87, CCDC89, CCER1, CCIN, CCT6B, CCT8L2, CDIPTOSP, CETN1, CFAP107, CFAP184, CFAP206, CFAP210, CFAP53, CFAP95-DT, CFAP97D1,
CHCT1, CIMIP2A, CIMIP4, CMTM2, CNBD2, COX7B2, COX8C, CPA5, CSMD2-AS1, CT62, CT75, DAB1-AS1, DDI1, DEUP1, DNAAF8, DNAJB3P, DNAJC5B, DRC10, DRC5, DRC7, DSCR8, DYDC1, DYNLRB2, EFCAB5, EFCAB6,
EQTN, ERICH2, ERICH6, FAM170A, FAM186B, FAM217A, FAM221B, FANCD2OS, FBXO24, FNDC11, FNDC8, FSCN3, FTMT, GALNTL5, GAPDHS, GARIN1B, GARIN5B, GGN, GJA8, GK2, GOT1L1, GSG1, GTSF1, GTSF1L, H1-7,
HDGFL1, HSF2BP, HSF5, IGSF11-AS1, IL13, IQCF1, IQCF3, IRGC, IZUMO2, IZUMO4, KCNU1, KDM4D, KIF2B, KLHL10, KRT18P55, LARGE-AS1, LCA5L, LDHC, LEF1-AS1, LEMD1, LINC00301, LINC00347, LINC00567, LINC00635, LINC00658,
LINC00927, LINC01095, LINC01191, LINC01304, LINC01471, LINC01539, LINC01553, LINC02583, LINC02901, LRIT1, LRRC18, LRRC27, LRRC36, LRWD1, LYZL1, LYZL2, LYZL4, MAEL, MARCHF10, MARCHF11, MCHR2-AS1, MIR663AHG, MISFA, MMEL1, MORC2-AS1,
MROH2B, NT5C1B, NUP210L, NUTM1, OAZ3, ODAD4, ODF1, ODF2, OR2H1, PABPC3, PAPOLB, PCSK4, PCYT2, PDHA2, PDZD9, PFN4, PGK2, PHACTR2-AS1, PHF7, PIH1D2, PPM1G, PPP1R2B, PPP3R2, PROCA1, PRPS1L1,
PRR30, PRSS54, PRSS55, RBAKDN, RBMXL2, REC114, RFPL3S, RGPD4-DT, RGSL1, RIBC2, RNF113B, RNF126P1, RNF148, RNF151, RNF32, ROPN1, ROPN1B, ROPN1L, RPGRIP1, RPL10L, RPL39L, RSPH6A, RUVBL2, SAXO1, SEPTIN12,
SLC6A16, SLC9B1, SLCO6A1, SMG7-AS1, SMKR1, SOX30, SPA17, SPACA1, SPACA3, SPACA4, SPACA7, SPATA16, SPATA17, SPATA19, SPATA3, SPATA31F1, SPATA31G1, SPATA33, SPATA4, SPATA46, SPATS1, SPINK2, SPMAP2, SSMEM1, STPG3,
SUN3, SUN5, SYCE3, TBATA, TBC1D21, TBL2, TCP10L, TCP11, TEKT3, TEKT5, TEKTL1, TEX35, TEX38, TEX51, TEX55, TKTL2, TMCO2, TMCO5A, TMEM202, TMEM210, TMEM225B, TMEM239, TMEM270, TMPRSS12, TNP1,
TPD52L3, TPPP2, TRIML1, TSACC, TSBP1, TSGA13, TSKS, TTC29, TTLL13, TTLL5, TULP2, TXNDC2, UBE2L5, UBE2U, UBL4B, UBQLN3, WDR87, YBX2, ZC2HC1C, ZC3H11D, ZFAND4, ZMYND10, ZNRF4, ZPBP, ZPBP2
